GO term: nuclear envelope lumen
Species: Drosophila melanogaster
Database: Gene Ontology annotations
Description: The region between the two lipid bilayers of the nuclear envelope; 20-40 nm wide.
Identifier: GO:0005641
Synonyms: nuclear intermembrane space; perinuclear space
Parent terms: is a organelle envelope lumen; part of nuclear envelope
Aspect: cellular component
Evidence codes: IDA direct assay

Genes annotated directly (2):
- Lam (Lamin): located in, IDA PMID:2517292
- Ote (Otefin): located in, IDA PMID:2517292
